Organism: Mus musculus
Source: UniBind robust binding sites (part 2 of 3)
Method: ChIP-seq peaks with a well-placed motif match, within 1000 bases of a transcription start site; from most of the collection's experiments

Genes with a site, most supported first, continued:
ENSMUSG00000079242, Gm44502, Shank3, ENSMUSG00000118456, Rabl2, Syt10, Kif21a, Slc2a13, Lrrk2, Pdzrn4, ENSMUSG00000109770, Gxylt1, Yaf2, Prickle1, Adamts20, Pus7l, Irak4, Tmem117, Nell2, 4833422M21Rik, Scaf11, Slc38a1, Slc38a2, Gm38144, Rapgef3,
Slc48a1, Hdac7, Tmem106c, Pfkm, Asb8, Ccdc184, Zfp641, Kansl2, Adcy6, Rnd1, Arf3, Wnt10b, Prkag1, Kmt2d, Gm49442, Lmbr1l, Tuba1b, ENSMUSG00000116223, Tuba1a, Gm49450, Tuba1c, Prph, C1ql4, 1700120C14Rik, Fmnl3,
Racgap1, Gpd1, Gm16537, Cox14, Cers5, Lima1, Gm49494, Gm18890, Dip2b, ENSMUSG00000116311, Atf1, Letmd1, ENSMUSG00000097827, Csrnp2, Tfcp2, Pou6f1, Gm49492, Acvr1b, Mir6962, AU021063, Nr4a1, Mir1941, Krt80, Eif4b, Spryd3,
Zfp740, Slc61a1, Sp1, Pcbp2, Map3k12, Tarbp2, Calcoco1, Cbx5, Hnrnpa1, Nfe2, Pde1b, Zfp263, Zfp597, Naa60, Gm20695, ENSMUSG00000005983, Ift38, ENSMUSG00000103481, Trap1, Crebbp, Adcy9, Glis2, Pam16, Coro7, Hmox2,
Cdip1, Rogdi, Ubn1, Ppl, Sec14l5, Alg1, Eef2kmt, Mettl22, Usp7, Emp2, Dexi, Rmi2, Snn, Zc3h7a, Rsl1d1, 2610020C07Rik, Snx29, Gm9961, Ercc4, Mrtfb, Parn, A930007A09Rik, Rrn3, Mpv17l, Nde1,
Marf1, Cep20, Abcc1, Ube2v2, Mzt2, Cebpd, Yars2, Dnm1l, Ppm1f, Ypel1, 2610318N02Rik, Mir301b, Ccdc116, Ydjc, Rimbp3, Hic2, Gm49573, Tmem191, Snap29, Pi4ka, Lztr1, Thap7, Gm49785, Slc7a4, Ccdc74a,
Med15, Klhl6, Klhl24, Yeats2, Parl, Dvl3, Gm16618, Ap2m1, Abcf3, Gm15760, Alg3, Eef1akmt4, Eef1ece2, Camk2n2, Eif4g1, Ephb3, Magef1, 2510009E07Rik, Map3k13, 1300002E11Rik, Igf2bp2, Tra2b, Etv5, Mir8095, Gm15651,
Dnajb11, Tbccd1, Eif4a2, Snord2, Rfc4, ENSMUSG00000116733, P3h2, Ccdc50, Mb21d2, Plaat1, Gm26569, 4632428C04Rik, Hes1, Atp13a3, Fam43a, Acap2, ENSMUSG00000116946, Ppp1r2, Bdh1, Gm15743, Gm46560, Gm15703, Pigz, Gm49731, Ncbp2,
Ncbp2as2, Senp5, Pigx, Cep19, Nrros, Wdr53, Fbxo45, Tfrc, Tnk2, Rubcn, Fyttd1, Lrch3, Zfp148, 1700007L15Rik, Gm15657, Kalrn, Ccdc14, Hacd2, ENSMUSG00000116840, Adcy5, Sec22a, Pdia5, Slc49a4, Hspbap1, Fam162a,
Mix23, Eaf2, Golgb1, Gm49599, Fbxo40, Polq, Stxbp5l, Rabl3, Gtf2e1, Lrrc58, Gsk3b, Cox17, ENSMUSG00000095464, Popdc2, Timmdc1, Arhgap31, Igsf11, 4932412D23Rik, Gm19522, Gm9968, Ccdc191, Qtrt2, Zdhhc23, Naa50, Spice1,
Boc, Mir3081, Rmp64, Gtpbp8, Atg3, Slc35a5, Ift57, Cd47, Cblb, Alcam, Nfkbiz, Nxpe3, Zbtb11, ENSMUSG00000102101, Pcnp, Trmt10c, Senp7, Tfg, Filip1l, Dcbld2, ENSMUSG00000086827, St3gal6, 4930453N24Rik, Zfp654, Cggbp1,
Chmp2b, Rbm11, Usp25, Mir99ahg, Cxadr, D16Ertd472e, Mrpl39, Gabpa, Atp5pf, Adamts1, Adamts5, Ltn1, Rwdd2b, Usp16, Bach1, Tiam1, Sod1, Scaf4, Eva1c, Cfap298, ENSMUSG00000116607, Synj1, Gm49614, Ifnar2, Il10rb,
A930006K02Rik, Gm49626, Gm49625, Ifnar1, Tmem50b, Son, Gart, Cryzl1, Smim11, Rcan1, ENSMUSG00000097139, Setd4, Dop1b, Morc3, ENSMUSG00000116927, Chaf1b, Gm49620, Gm37259, Prdm15, C2cd2, Scaf8, Gm21926, ENSMUSG00000116838, Tfb1m, 1700102H20Rik,
Gm41517, Arid1b, Zdhhc14, Snx9, Synj2, Serac1, Gtf2h5, Dynlt1f, Ezr, Rsph3a, Gm1604a, Mpc1, Prr18, Pde10a, Qki, Prkn, Pacrg, Map3k4, 4732491K20Rik, Slc22a3, Mrpl18, Tcp1, Afdn, Smoc2, ENSMUSG00000116851,
Tbp, Psmb1, Prdm9, ENSMUSG00000116940, Chd1, Lnpep, Zfp160, Zfp229, Zfp40, Zfp213, Zfp13, Thoc6, Gm53023, Grep1, Paqr4, Flywch1, Gm16275, Srrm2, Elob, Prss32, ENSMUSG00000117488, Pdpk1, Tbc1d24, Tedc2, Ccnf,
Abca3, Abca17, Eci1, Dnase1l2, E4f1, Pgp, Mlst8, Caskin1, Rab26, ENSMUSG00000117423, Pkd1, Tsc2, Nthl1, Noxo1, Gfer, Tbl3, Rps2, Snora64, Snora78, ENSMUSG00000090101, Rpl3l, Spsb3, Nubp2, Mrps34, Eme2,
Nme3, Mapk8ip3, Ift140, Cramp1, Tmem204, Telo2, Unkl, Ube2i, Lmf1, Ciao3, Haghl, Ccdc78, Antkmt, Fbxl16, Stub1, Wdr90, Wfikkn1, Rab40c, Gm16278, Prr35, D630044L22Rik, Capn15, 1700022N22Rik, Rab11fip3, Decr2,
Nme4, Axin1, Fam234a, Luc7l, Neurl1b, Dusp1, Gm17218, Atp6v0e, Crebrf, Phf1, Mir6968, ENSMUSG00000118147, Cuta, Uqcc2, Gm26724, Lemd2, Cpne5, Ppil1, Gm50068, BC004004, Gm36199, ENSMUSG00000117575, Pim1, Gm26885, Tbc1d22bos,
Mir7667, Cmtr1, Gm50017, Zfand3, Gm50019, Btbd9, Gm50240, Glo1, Gm50249, Pknox1, ENSMUSG00000093323, Gm50455, U2af1, Gm49999, Sik1, Pdxk-ps, ENSMUSG00000097305, Akap8, Akap8l, Wiz, A530088E08Rik, Zfp563, Zfp81, Zfp101, ENSMUSG00000106106,
Ptchd4, Cd2ap, Tnfrsf21, Tdrd6, Slc25a27, Cyp39a1, Rcan2, Enpp5, Enpp4, Clic5, Runx2, ENSMUSG00000073394, Supt3, Cdc5l, B230354K17Rik, Spats1, Slc35b2, Slc29a1, Mrpl14, Tmem63b, 1600014C23Rik, F630040K05Rik, Vegfa, Mrps18a, Mad2l1bp,
Gtpbp2, Polh, Xpo5, Tjap1, Abcc10, Cul9, Ptk7, Mrpl2, Klc4, Cul7, Mea1, Klhdc3, Pex6, Gnmt, Tbcc, Ubr2, Taf8, Gm20517, Bysl, Med20, Usp49, Tfeb, Mdfi, Gm15556, Nfya,
Oard1, Tspo2, Daam2, Rftn1, Plcl2, Satb1, Rab5a, Kat2b, Mpnd, Sh3gl1, Chaf1a, Ubxn6, Hdgfl2, Plin4, Plin5, Tnfaip8l1, Mydgf, Dpp9, Mir7b, A230051N06Rik, Fem1a, Ticam1, Plin3, Uhrf1, Kdm4b,
Mir6977, Ptprs, Safb2, Safb, Ranbp3, Vmac, Dus3l, Rfx2, Mllt1, Clpp, Khsrp, Tubb4a, Gpr108, Trip10, Efna5, Fbxl17, Man2a1, Vapa, Rab31, Ralbp1, ENSMUSG00000117335, Ankrd12, Ndufv2, Mtcl1, Gm49937,
Rab12, Ptprm, Zbtb14, ENSMUSG00000117069, Tgif1, Myl12b, Myl12a, Gm49909, Myom1, Lpin2, Spdya, Alk, Ypel5, Lclat1, Xdh, Memo1, Dpy30, Yipf4, Birc6, Rasgrp3, Fam98a, Crim1, ENSMUSG00000117648, Fez2, Strn,
Heatr5b, Gpatch11, Eif2ak2, Prkd3, Cdc42ep3, Rmdn2, Cyp1b1, Atl2, Hnrnpll, Galm, Srsf7, Ttc39d, Arhgef33, Gm10190, Sos1, Tmem178, Thumpd2, Gm29052, Pkdcc, Eml4, Cox7a2l, Kcng3, Mta3, ENSMUSG00000117393, Zfp36l2,
Thada, Plekhh2, Ppm1b, 1110020A21Rik, Prkce, Socs5, 4833418N02Rik, Ttc7, Calm2, ENSMUSG00000117486, ENSMUSG00000117361, Foxn2, Ppp1r21, Crem, Gm6225, Map3k8, 4833419F23Rik, Gm50096, Jcad, Svil, Zfp438, Epc1, Mir1893, Rab18, Mpp7,
Gm18763, Wac, ENSMUSG00000117505, Fzd8, Colec12, Thoc1, Usp14, Greb1l, Esco1, Abhd3, 4930563E18Rik, Mib1, Gata6, Mir1901, ENSMUSG00000097440, Gprasp3, Rmc1, Npc1, Ankrd29, Lama3, Gm50063, Osbpl1a, Gm49970, Zfp521, Taf4b,
Kctd1, Cdh2, Dsc2, Dsg2, B4galt6, Trappc8, Rnf138, Garem1, Asxl3, Mapre2, ENSMUSG00000086287, Zfp397, Rprd1a, Mocos, Fhod3, ENSMUSG00000054745, Tpgs2, AW554918, Sap130, Ammecr1l, Wdr33, Sft2d3, Iws1, Proc, Gm5969,
ENSMUSG00000097363, Stard4, Nrep, Gm10549, Epb41l4a, Gm10548, Reep5, Pkd2l2, Egr1, Hspa9, ENSMUSG00000117727, Ctnna1, Snhg4, Matr3, Prob1, Ube2d2a, Cxxc5, ENSMUSG00000100320, Gm41693, ENSMUSG00000118358, Nrg2, 4930471G03Rik, Pura, Cystm1, Hbegf,
Ankhd1, Slc35a4, Apbb3, Tmco6, Dnd1, ENSMUSG00000065145, Pcdhac2, Gm38097, Pcdhgc3, Diaph1, Pcdh1, ENSMUSG00000089983, Dele1, 1700086O06Rik, Rnf14, Gm23205, Gnpda1, Spry4, ENSMUSG00000118257, Fgf1, Nr3c1, Kctd16, Sh3rf2, Lars1, Rbm27,
Gm4013, Pou4f3, ENSMUSG00000117926, Dpysl3, Mcc, A930012L18Rik, Kcnn2, ENSMUSG00000118074, Trim36, ENSMUSG00000103616, Pggt1b, Ccdc112, Fem1c, Ap3s1, Atg12, Lvrn, Sema6a, Dtwd2, Gm16283, Tnfaip8, Snx24, Prdm6, Gramd2b, Phax, Aldh7a1,
Prrc1, 2210409D07Rik, Slc12a2, Isoc1, Chsy3, Smim3, Rbm22, Synpo, Ndst1, Rps14, Tcof1, Camk2a, Hmgxb3, Slc26a2, ENSMUSG00000093026, Mir378a, Gm25834, Gm46637, Lncbate10, Arhgef37, Csnk1a1, Pcyox1l, Grpel2, 1500015A07Rik, Afap1l1,
Gm37774, Fbxo38, Spink10, Napg, Txnl1, Onecut2, Fech, Atp8b1, Alpk2, Malt1, Chmp1b, Gm50169, Mppe1, B430212C06Rik, Cidea, Tubb6, Afg3l2, Prelid3a, Spire1, Psmg2, Cep76, Ptpn2, Ccdc68, Poli, Mex3c,
Smad4, Elac1, Me2, Mapk4, Gm9925, Cxxc1, Mbd1, Cfap53, Myo5b, Dym, Smad7, Gm20544, Ctif, Zbtb7c, Pias2, St8sia5, ENSMUSG00000073532, Ark2n, ENSMUSG00000056682, Haus1, Pstpip2, Setbp1, Slc66a2, Gm37015, ENSMUSG00000097593,
Nfatc1, Atp9b, Sall3, Gm27239, Gm10524, ENSMUSG00000117888, Zfp516, Gm50419, Tshz1, Ptgr3, Gm37216, Zfp407, Cndp2, Dipk1c, ENSMUSG00000089760, Gm45871, Cpt1a, Tesmin, Lrp5, Kmt5b, Chka, ENSMUSG00000082848, Ndufs8, Aldh3b1, Ndufv1,
Ssh3, Grk2, Kdm2a, Syt12, Pcx, Lrfn4, Rce1, Rbm4b, Rbm4, Rbm14, Gm21992, Ccs, Ccdc87, Dpp3, Gm54420, Slc29a2, B4gat1, Gm50388, Brms1, Tmem151a, Yif1a, Klc2, ENSMUSG00000117710, Pacs1, Sf3b2,
Gm50203, Cst6, Fosl1, Ccdc85b, Mus81, Snx32, Ovol1, ENSMUSG00000117861, Ap5b1, Kat5, Rela, Sipa1, Ehbp1l1, Scyl1, Malat1, Neat1, ENSMUSG00000098543, ENSMUSG00000098974, ENSMUSG00000098986, Pola2, Capn1, Mrpl49, Fau, Znhit2, Tm7sf2,
Sac3d1, Snx15, Arl2, Ppp2r5b, Atg2a, Ehd1, Gm14963, Cdc42bpg, Men1, Map4k2, Sf1, ENSMUSG00000079467, Rasgrp2, Nrxn2, ENSMUSG00000052188, Prdx5, Trmt112, Esrra, Plcb3, Fkbp2, Vegfb, Macrod1, Otub1, Cox8a, Naa40,
Rcor2, Mark2, Mir6991, Rtn3, Atl3, Plaat3, Plaat5, Slc3a2, Gm25855, Gm25894, ENSMUSG00000108414, Wdr74, Stx5a, Tex54, Nxf1, Tmem179b, Hnrnpul2, Ttc9c, Bscl2, Snora57, 1810009A15Rik, Mir5136, Gm49416, Ganab, B3gat3,
Eml3, Rom1, Mta2, ENSMUSG00000114220, Eef1g, Incenp, ENSMUSG00000118100, Gm50324, Fads3, Fads2, Fads1, ENSMUSG00000064032, Dagla, Syt7, Lrrc10b, Sdhaf2, Cpsf7, Tmem216, Tmem138, Cyb561a3, Ddb1, Tkfc, Vps37c, Tmem109, Prpf19,
Stx3, Patl1, Osbp, Dtx4, ENSMUSG00000086213, Zfp91, Lpxn, Gm44505, Tle4, Cep78, C130060C02Rik, Gnaq, Gna14, Vps13a, ENSMUSG00000046388, Foxb2, Prune2, Ostf1, Nmrk1, Zfand5, Gda, 1110059E24Rik, Abhd17b, 2410080I02Rik, Klf9,
Ptar1, Apba1, Entrep1, Tjp2, Fxn, Pabir1, Dock8, Kank1, Smarca2, Vldlr, Gm50114, Pum3, Rfx3, D930032P07Rik, Glis3, Plpp6, Spata6l, Rcl1, Jak2, Plgrkt, Ric1, A930007I19Rik, Ermp1, Mlana, Uhrf2,
Cstf2t, Prkg1, Sgms1, Minpp1, Gm54639, Papss2, Atad1, Pten, Stambpl1, Lipa, Slc16a12, Pank1, Pcgf5, Gm47735, ENSMUSG00000114235, Hectd2, Tnks2, Btaf1, Marchf5, Cpeb3, Kif11, Exoc6, Ffar4, Rbp4, Fra10ac1,
Slc35g1, Tbc1d12, Hells, Pdlim1, Sorbs1, Aldh18a1, Gm27042, Ccnj, Tm9sf3, Pik3ap1, Lcor, Arhgap19, Frat1, Frat2, Rrp12, Pgam1, Zdhhc16, Exosc1, Mms19, Ubtd1, Ankrd2, Pi4k2a, Marveld1, Golga7b, R3hcc1l,
Gm16541, Loxl4, Cnnm1, Gm47936, Slc25a28, BC037704, Cutc, Cox15, Dnmbp, Scd2, Gm50334, Scd4, Scd1, Mrpl43, Twnk, Lzts2, Sfxn3, Lbx1, Fbxw4, Npm3, Gm15491, Kcnip2, Armh3, 4930505N22Rik, Hps6,
Ldb1, Pprc1, Nolc1, Pitx3, Nfkb2, 4833438C02Rik, Psd, Fbxl15, 2310034G01Rik, Slc68a1, Actr1a, Sufu, Arl3, Sfxn2, Cnnm2, Nt5c2, Ina, Pcgf6, Calhm2, Sh3pxd2a, Stn1, Slk, Add3, Mxi1, Smndc1,
ENSMUSG00000117768, Dusp5, Gm50394, Rbm20, Gm16299, Pdcd4, Shoc2, Bbip1, Gpam, ENSMUSG00000118099, ENSMUSG00000099746, Nrap, Dclre1a, Nhlrc2, Gm32492, Adrb1, Ccdc186, Ablim1, Fhip2a, B230217O12Rik, Trub1, Gfra1, Pdzd8, Rab11fip2, ENSMUSG00000091378,
ENSMUSG00000043623, Fam204a, Prlhr, Nanos1, Eif3a, Sfxn4, Grk5, Fam171a1, Fam107b, Frmd4a, Bend7, Phyh, Nudt5, Cdc123, Usp6nl, ENSMUSG00000118578, Celf2, ENSMUSG00000025783, Pfkfb3, Gm37975, Pter, Rsu1, Gm13270, Vim, St8sia6,
Stam, Stamos, Cacnb2, ENSMUSG00000075525, Plxdc2, Nebl, Gm13330, Mllt10, Commd3, Bmi1, 4930426L09Rik, Pip4k2a, Ptf1a, Ptf1aos, Otud1, Etl4, ENSMUSG00000098575, Arhgap21, Gm13375, Gm13377, Enkur, Thnsl1, Gpr158, Pdss1, ENSMUSG00000069136,
Acbd5, Yme1l1, Mastl, Psd4, Ehmt1, Zmynd19, Pnpla7, Mrpl41, Nsmf, ENSMUSG00000092845, Gm13387, Nrarp, Tubb4b, Rnf208, Ndor1, Tmem203, Tprn, Anapc2, Ssna1, Lrrc26, Grin1os, Man1b1, Sapcd2, Entpd2, Npdc1,
Abca2, Paxx, Ptgds, C8g, Fbxw5, Traf2, Edf1, Ajm1, Rabl6, Tmem141, Bmyc, Camsap1, Ubac1, Nacc2, Tmem250, Qsox2, Dnlz, ENSMUSG00000086779, Pmpca, Entr1, Sec16a, 0610009E02Rik, Egfl7, Gm20532, Agpat2,
Snora17, Snhg7os, Med22, Rpl7a, Gm23969, Surf4, Stkld1, Adamtsl2, Fam163b, Sardh, Vav2, Brd3os, Wdr5, Rxra, Ralgds, Tsc1, Ddx31, Gtf3c4, Med27, Rapgef1, Odf2, Gle1, Dync2i2, Set, Pkn3,
Endog, Spout1, Kyat1, Lrrc8a, ENSMUSG00000100747, Nup188, Dolk, Miga2, Dolpp1, Gm16323, Crat, Ptpa, Ier5l, Gm32316, ENSMUSG00000075416, 1700001O22Rik, Ntmt1, Tor1b, BC005624, Usp20, Fnbp1, Hmcn2, Ass1, Fubp3, Abl1,
Gm13427, LOC139307843, ENSMUSG00000050592, Plpp7, Prrc2b, Pomt1, ENSMUSG00000086216, Uck1, Dnm1, Bbln, Ptges2, Slc25a25, Naif1, Eeig1, St6galnac4, St6galnac6, Ak1, Fpgs, Cdk9, Mir2861, Mir3960, Ttc16, Ptrh1, Stxbp1, Niban2,
Gm13523, Ralgps1, Zbtb43, Lmx1b, Pbx3, Mapkap1, Gapvd1, Hspa5, Fbxw2, Psmd5, Cntrl, Rab14, Stom, Glt6d2, Ggta1, Dab2ip, Ttll11, Mrrf, Rbm18, Ptgs1, Strbp, Dennd1a, Lhx2, Nek6, ENSMUSG00000108210,
Scai, Gm13481, Acvr2a, Epc2, Lypd6, Rif1, Arl5a, A430018G15Rik, Arl6ip6, Prpf40a, Rprm, Kcnj3, Nr4a2, Gpd2, ENSMUSG00000054181, Pkp4, Tanc1, Wdsub1, Marchf7, Pla2r1, Rbms1, Gca, Grb14, Cobll1, ENSMUSG00000086881,
Galnt3, Gm28638, Stk39, Cers6, Bbs5, Ppig, Sp5, Gorasp2, Gm26558, Tlk1, Dync1i2, Slc25a12, ENSMUSG00000064263, Itga6, Rapgef4, Map3k20, Sp3, Sp9, Scrn3, Cirsr, Gpr155, ENSMUSG00000087176, Chn1, Atp5mc3, Hoxd13,
Hoxd8, ENSMUSG00000052371, Hoxd3, Hoxd1, Mtx2, ENSMUSG00000089015, Agps, Rbm45, Osbpl6, Ttn, Ccdc141, Sestd1, Zfp385b, Ube2e3, Itprid2, Nckap1, Zc3h15, Ctnnd1, Zdhhc5, Clp1, ENSMUSG00000097187, Slc43a1, Ptprj, Fnbp4, Mtch2,
Celf1, Slc39a13, Madd, Nr1h3, Pacsin3, Lrp4, Ckap5, Harbi1, Atg13, Dgkz, ENSMUSG00000087018, Pex16, Cry2, Slc35c1, Syt13, 4631405J19Rik, Trp53i11, Tspan18, Cd82, Gm10804, Alx4, Api5, Prr5l, Ldlrad3, Trim44,
Pamr1, Cd44, Abtb2, Caprin1, Lmo2, A930018P22Rik, Hipk3, Qser1, Prrg4, Wt1, Wt1os, Rcn1, BB218582, Mpped2, Kif18a, Bdnf, Ano3, Lpcat4, Slc12a6, ENSMUSG00000096764, Katnbl1, Ryr3, Grem1, Scg5, Actc1,
Dph6, Gm13972, Meis2, G630016G05Rik, ENSMUSG00000086328, Rasgrp1, Gm13986, Fsip1, Gpr176, Eif2ak4, Srp14, Bmf, Pak6, Inafm2, Disp2, Bahd1, Chst14, Rad51, Gchfr, Vps18, Ino80, Chp1, Exd1, Oip5os1, Rtf1,
Ltk, Rpap1, Mga, Gm28042, ENSMUSG00000087458, Jmjd7, Ehd4, Tmem87a, Ganc, Cdan1, Tmem62, ENSMUSG00000105465, Mapda, Lcmt2, Tubgcp4, Zscan29, Ppip5k1, Pdia3, Catsper2, Ell3, Serf2, Frmd5, Golm2, Gm14019, Ctdspl2,
Mageb3, Sord, Duoxa2, Duox2, ENSMUSG00000081219, Gatm, Bloc1s6, Bloc1s6os, Sqor, Sema6d, Dut, Shc4, Eid1, Slc27a2, Gabpb1, ENSMUSG00000098024, Trpm7, Blvra, Ncaph, Ciao1, Tmem127, Stard7, ENSMUSG00000103957, Dusp2, Mall,
Mtln, Bcl2l11, Anapc1, Mertk, Gm14011, Fbln7, Zc3h8, Zc3h6, Gm10762, Ttl, ENSMUSG00000087151, Sirpa, Stk35, Nop56, Ebf4, Vps16, Pced1a, Ptpra, Lzts3, Itpa, Slc4a11, Dnaaf9, Atrn, ENSMUSG00000085566, Adam33,
Adissp, ENSMUSG00000087405, Cenpb, Spef1, Cdc25b, Ap5s1, Pank2, Rassf2, Slc23a2, Gm14051, Pcna, ENSMUSG00000087377, Cds2, Gpcpd1, Shld1, Gm38455, Crls1, Gm14104, Bmp2, Tmx4, Plcb1, Gm36967, Mkks, Slx4ip, Gm56450,
Ism1, Tasp1, Macrod2, Kif16b, Gm11687, Snx5, Mgme1, Ovol2, ENSMUSG00000084837, Kat14, Pet117, Polr3f, Dzank1, Sec23b, Slc24a3, Naa20, Insm1, A930019D19Rik, Ralgapa2, Kiz, Nkx2-2, Sstr4, Thbd, Nxt1, Cst3,
Syndig1, ENSMUSG00000074737, Zfp120, Apmap, Acss1, E130215H24Rik, Vsx1, Entpd6, Pygb, Abhd12, Ninl, Nsfl1c, Snph, Tmem74b, Psmf1, Slc52a3, Srxn1, Trib3, Sox12, H13, Mylk2, Pdrg1, Hck, Asxl1, 2500004C02Rik,
Nol4l, ENSMUSG00000079001, Commd7, Dnmt3b, ENSMUSG00000079000, Snta1, Cbfa2t2, 1700003F12Rik, Actl10, Zfp341, ENSMUSG00000097602, Rpl5-ps2, Raly, Eif2s2, Ahcy, ENSMUSG00000109877, 2310005A03Rik, Itch, Map1lc3a, Ncoa6, Ggt7, Acss2, Myh7b, Mmp24os1, Uqcc1,
Ergic3, 6430550D23Rik, Spag4, Cpne1, Rbm12, Gm28036, Gm14225, Dlgap4, 4930405A21Rik, Myl9, Rab5if, 5430405H02Rik, Ndrg3, Mtcl2, Samhd1, Rbl1, Rpn2, Mroh8, Src, Blcap, Tgm2, Ralgapb, Slc32a1, Gm14204, Gm14205,
Ppp1r16b, Sack1d, Dhx35, Mafb, Plcg1, Emilin3, Mybl2, Tox2, Oser1, ENSMUSG00000099632, Fitm2, ENSMUSG00000053353, Ttpal, Pkig, Tomm34, Stk4, Sdc4, Pigt, Snx21, Pltp, Pcif1, Zfp335os, Slc12a5, Elmo2, Slc13a3,
Zmynd8, ENSMUSG00000085274, Gm11465, Ncoa3, Gm11464, Sulf2, ENSMUSG00000085129, Prex1, Arfgef2, Cse1l, Znfx1, Zfas1, Gm25878, ENSMUSG00000098430, Kcnb1, 1110018N20Rik, B4galt5, Slc9a8, Rnf114, Spata2, Ube2v1, Gm20431, Peds1, ENSMUSG00000085914, Cebpb,
Gm14321, ENSMUSG00000087684, Ptpn1, Pard6b, Adnp, Atp9a, Zfp64, Zfp217, Dok5, Rtf2, LOC118568483, Bmp7, Rae1, Rbm38, Pmepa1, Pmepa1os, Vapb, Npepl1, Gnas, Prelid3b, Ppp1r3d, Fam217b, Cdh4, Taf4, 4921531C22Rik,
Psma7, Ss18l1, Hrh3, Osbpl2, Adrm1, Lama5, Rps21, Mir3091, Slco4a1, Ntsr1, Dido1, Gid8, Mir124a-3, ENSMUSG00000098051, Ythdf1, Ppdpf, Gmeb2, Slc2a4rg-ps, Tpd52l2, Uckl1, Sox18, Rgs19, Polr3k, Pex2, Il7,
Gm16685, Mrps28, Tpd52, Pag1, Fabp5, Zfand1, Snx16, Lrrcc1, Ca13, Ca2, Ythdf3, Pde7a, ENSMUSG00000048106, Hltf, Gyg1, Tbl1xr1, Gm43672, Gm37136, Ect2, 1700125G22Rik, Fndc3b, Pld1, Tnik, Rpl22l1, ENSMUSG00000103827,
Mecom, ENSMUSG00000085702, Actrt3, Mynn, Sec62, ENSMUSG00000097786, Gpr160, Phc3, Skil, Pik3ca, Zfp639, Mfn1, Actl6a, Ndufb5, Mrpl47, Usp13, Pex5l, Ttc14, Fxr1, Gm43077, Dnajc19, Gm42693, Dcun1d1, ENSMUSG00000085655, Acad9,
Anxa5, 1810062G17Rik, Mir7009, Ccna2, Trpc3, Spry1, Gm42922, Ankrd50, Intu, Hspa4l, Plk4, Abhd18, 6430590A07Rik, Larp1b, Pgrmc2, Jade1, D3Ertd751e, Sclt1, Pcdh10, 2610316D01Rik, Noct, Elf2, Naa15, Rab33b, Gm38160,
5031434O11Rik, Gm38200, Setd7, Maml3, Gm30074, Foxo1, Gm20402, Cog6, Lhfpl6, Gm42901, Nhlrc3, Proser1, Frem2, Exosc8, Alg5, Smad9, Rfxap, Spart, Dclk1, Nbea, Wwtr1, Serp1, Eif2a, ENSMUSG00000106553, Siah2,
4930593A02Rik, Med12l, Gm43570, P2ry1, ENSMUSG00000102564, B430305J03Rik, Mme, Miso1, Slc33a1, Gm26850, Gmps, Tiparp, 4931440P22Rik, Mir8120, Gm37131, Ccnl1, Gm37305, Rsrc1, Mlf1, Rarres1, Schip1, 1110032F04Rik, Gm17641, Ift80, Smc4,
Trim59, Kpna4, Ppm1l, Nmd3, Golim4, Gm37256, Fnip2, 4930589L23Rik, Ppid, Gucy1b1, Rbm46, ENSMUSG00000102595, Tmem131l, Mnd1, Trim2, Fhdc1, ENSMUSG00000074513, Fbxw7, Glt28d2, Gm37240, ENSMUSG00000106508, Rps3a1, Gm37933, Lrba, Etv3,
Hdgf, Mettl25b, Isg20l2, Nes, Naxe, Rhbg, Cct3, Tsacc, Smg5, ENSMUSG00000096792, Pmf1, Lmna, Mir1905, Ubqln4, Lamtor2, Arhgef2, ENSMUSG00000093390, Khdc4, Gm43714, Rit1, Msto1, Ash1l, Dap3, Clk2, Scamp3,
Muc1, Krtcap2, Trim46, Slc50a1, Efna1, Adam15, Zbtb7b, Gm15417, Pygo2, Pmvk, Ube2q1, 4632404H12Rik, Il6ra, Gm42809, Ltap1, Ubap2l, Gm53012, Tpm3, Slc39a1, Slc27a3, Ints3, Npr1, Chtop, S100a13, S100a1,
S100a3, Them4, Rorc, Tdrkh, ENSMUSG00000097515, Gm42463, Snx27, Pogz, Pi4kb, Tmod4, Gabpb2, Gm16740, Mindy1, Cers2, ENSMUSG00000093424, Arnt, Ensa, Mcl1, Adamtsl4, Rprd2, Prpf3, Gm26594, Ciart, Anp32e, Plekho1,
Vps45, Otud7b, Bola1, H2ac21, H2ac20, Gm15444, ENSMUSG00000106431, H2bc21, H2ac18, Gm20634, ENSMUSG00000105610, H4c14, Gm38227, Hjv, Polr3gl, 6330549D23Rik, Pex11b, Gm42957, Pias3, Nudt17, Acp6, Bcl9, Prkab2, ENSMUSG00000105245, Pde4dip,
Notch2, Gm42819, Hmgcs2, Phgdh, Gdap2, Wdr3, Igsf3, Atp1a1, Slc22a15, Vangl1, ENSMUSG00000089916, Sike1, Csde1, Dennd2c, Magi3, Slc16a1, Gm24223, Gm29572, St7l, Capza1, Wnt2b, Cttnbp2nl, Kcnd3, Kcnd3os, Ddx20,
Inka2, Rap1a, ENSMUSG00000104835, Lrif1, Lamtor5, Rbm15, Kcnc4, Slc6a17, Ahcyl1, Csf1, Gstm5, 4933431E20Rik, Gstm7, Gstm2, Gnai3, Amigo1, Cyb561d1, Sypl2, ENSMUSG00000105961, Psma5, ENSMUSG00000085102, Sort1, Gm12523, Sars1, Tmem167b,
Wdr47, Eeig2, Gpr88, Slc72a1, Agl, Palmd, 4930455H04Rik, Plppr4, Ptbp2, Tlcd4, Alg14, Cnn3, Gm42928, Gm42929, Slc44a3, A530020G20Rik, Abcd3, Arhgap29, Abca4, Gclm, ENSMUSG00000057359, Mir760, ENSMUSG00000105057, Fnbp1l, Pde5a,
Arln, 4933405D12Rik, Usp53, Gm43744, Gm43287, Synpo2, Prss12, ENSMUSG00000105784, Snora24, ENSMUSG00000104960, Camk2d, Ank2, Gm43354, Larp7, Zgrf1, Neurog2, Alpk1, Ap1ar, Gm43653, Fam241a, Egf, Gar1, Casp6, Sec24b, Lef1,
Lef1os1, Hadh, Cyp2u1, ENSMUSG00000097761, Ppa2, Gm43254, Tet2, Gm42567, Mir1895, ENSMUSG00000097911, Cisd2, Ube2d3, 4930539J05Rik, Manba, Ddit4l, H2az1, ENSMUSG00000105676, Dnajb14, 1110002E22Rik, Gm5105, Gm43691, Trmt10a, Mttp, Metap1, Eif4e,
Mir1956, Tspan5, Rap1gds1, Unc5c, ENSMUSG00000089737, Bmpr1b, Pdlim5, Kyat3, Gm43445, Lmo4, Sh3glb1, Znhit6, Ccn1, ENSMUSG00000097183, Ddah1, Lpar3, Ssx2ip, Ctbs, Spata1, Gng5, Rpf1, ENSMUSG00000048652, Gm43573, Gipc2, ENSMUSG00000097293,
Dnajb4, Fubp1, Nexn, Zzz3, Pigk, Acadm, Zranb2, Ptger3, 1810013D15Rik, Cth, Srsf11, Tmem68, Tgs1, Bpnt2, Fam110b, Chd7, Clvs1, ENSMUSG00000085558, Cfap418, ENSMUSG00000106355, Plekhf2, Ndufaf6, Trp53inp1, Ccne2, Ints8,
Pdp1, 1700123M08Rik, Tmem67, Rbm12b2, Cibar1, Runx1t1, Pip4p2, Tmem64, Osgin2, Ripk2, Rmdn1, Wwp1, Ttpa, Coq3, Fbxl4, Gm11915, Bach2, Casp8ap2, Lyrm2, Ube2j1, 4933421O10Rik, Pm20d2, Akirin2, Rars2, Orc3,
Slc35a1, Zfp292, C9orf72, ENSMUSG00000084828, Aco1, Ndufb6, Dnaja1, Mir207, Smu1, Bag1, Chmp5, Nfx1, Aqp3, Ube2r2, Ubap2, Dcaf12, Ubap1, Kif24, Nudt2, Myorg, Fam219a, Dnai1, Enho, Gm12406, Rpp25l,
Sigmar1, Il11ra1, Dnajb5, Vcp, Pigo, Stoml2, Unc13b, Rusc2, Arhgef39, Tln1, Creb3, Gba2, Rgp1, Npr2, ENSMUSG00000092675, Fam221b, Tmem8b, Reck, Glipr2, Ccin, Clta, Gne, Rnf38, Grhpr, Fbxo10,
Dcaf10, Slc25a51, ENSMUSG00000088892, Shb, ENSMUSG00000085876, Igfbpl1, Tdrd7, Ncbp1, Tstd2, Xpa, Trmo, Anp32b, Nans, Coro2a, Anks6, Galnt12, Col15a1, ENSMUSG00000087500, Tgfbr1, Stx17, Erp44, Invs, Tex10, Tmeff1, Plppr1,
Pgap4, Grin3a, Lexis1, Slc44a1, Fktn, Zfp462, Klf4, Elp1, Abitram, Tmem245, Gm12530, ENSMUSG00000085654, Ptpn3, Pakap, D630039A03Rik, Txn1, Mir3095, Lpar1, Ecpas, Dnajc25, ENSMUSG00000092345, Ugcg, Susd1, Hsdl2, Snx30,
Slc31a2, Slc31a1, Fkbp15, Hdhd3, Rgs3, Mir455, Orm3, Orm2, Whrn, Tmem268, Tnc, Tle1, C630043F03Rik, Rasef, ENSMUSG00000085034, Frmd3, Kdm4c, ENSMUSG00000085482, Gm5860, Gm11264, Nfib, Zdhhc21, ENSMUSG00000096801, Ttc39b, Gm11413,
Psip1, Ccdc171, Bnc2, Cntln, Rraga, Acer2, Slc24a2, Mllt3, Gm12631, Hacd4, Klhl9, Gm26566, Gm49890, Cdkn2a, Elavl2, Tusc1, Gm12655, Plaa, Jun, Nfia, Kank4, I0C0044D17Rik, Atg4c, Alg6, Pgm1,
Ror1, Cachd1, Jak1, E130102H24Rik, Ak4, Dnajc6, Pde4b, Mier1, Slc35d1, Oma1, Prkaa2, Usp24, Dhcr24, Acot11, Gm12746, Ssbp3, Cyb5rl, Mrpl37, Tmem59, Tceanc2, Lrrc42, Ift25, Ndc1, Lrp8, Lrp8os3,
Czib, Gpx7, Tut4, Cc2d1b, Gm12743, Zfyve9, Kti12, Nrdc, Osbpl9, Rnf11, Cdkn2c, Faf1, Elavl4, Bend5, Foxd2, Foxe3, Cmpk1, Stil, Atpaf1, Mknk1, Rad54l, ENSMUSG00000028700, ENSMUSG00000028698, Mast2, Ipp,
Gpbp1l1, Nasp, Prdx1, Ccdc163, Mmachc, Zswim5, Urod, Hectd3, Eif2b3, Plk3, Tmem53, Armh1, Eri3, Slc6a9, Gm17114, ENSMUSG00000081474, Slc2a1, Zfp691, Ccdc30, Ppcs, Zmynd12, Rimkla, Hivep3, Foxo6, Foxo6os,
Scmh1, Ctps1, Gm8439, Cited4, Kcnq4, Nfyc, Exo5, Zfp69, Smap2, Rlf, Cap1, Mycl, Ppie, Hpcal4, Nt5c1a, Heyl, Pabpc4, Bmp8a, Macf1, Ndufs5, Akirin1, Mycbp, Rragc, Gm12905, Utp11,
Mir697, Gm12915, Mtf1, Yrdc, 1110065P20Rik, Gnl2, Dnali1, Snip1, Meaf6, Gm12932, Zc3h12a, Stk40, Mnmip1, Thrap3, Ago1, Ago4, Clspn, 5730409E04Rik, Psmb2, Tfap2e, AU040320, Ncdn, Smim12, Ptpru, Srsf4,
Tmem200b, Gm50475, Epb41, ENSMUSG00000070717, Oprd1, Ythdf2, Gmeb1, Rab42, Snora44, Snora16a, Snhg12, ENSMUSG00000105911, Trnau1ap, Rcc1, Snora73a, Snhg3, Phactr4, Med18, Sesn2, Atp5if1, Gm12999, Eya3, Rpa2, Fam76a, Ahdc1,
Wasf2, Gpr3, Map3k6, Wdtc1, Slc9a1, Mir5122, Tent5b, Trnp1, Zdhhc18, Pigv, Arid1a, Gm29942, Rps6ka1, Hmgn2, Dhdds, Sh3bgrl3, Cnksr1, Zfp593, Stmn1, ENSMUSG00000092812, Paqr7, Selenon, Man1c1, Ldlrap1, Maco1,
Tmem50a, Rsrp1, Syf2, Clic4, Gm12982, ENSMUSG00000085002, Srrm1, Rcan3, Ifnlr1, Srsf10, Hmgcl, Pithd1, Eloa, ENSMUSG00000059291, Asap3, Tcea3, Hnrnpr, ENSMUSG00000066178, Luzp1, Kdm1a, Cdc42, ENSMUSG00000101493, Hspg2, Rap1gap, Eif4g3,
Hp1bp3, Pink1, ENSMUSG00000098364, AB041806, Pla2g2c, Ubxn10, Pla2g5, Otud3, Htr6, Nbl1, Micos10, Capzb, Ubr4, Iffo2, Aldh4a1, Igsf21, ENSMUSG00000086960, Arhgef10l, Rcc2, Atp13a2, Crocc, Fbxo42, Epha2, Hspb7, Zbtb17,
Spen, ENSMUSG00000048406, Slc25a34, Plekhm2, Dnajc16, Efhd2, Gm29367, Tmem51, Tmem51os1, Prdm2, Dhrs3, Vps13d, Mthfr, Clcn6, Fbxo6, Camta1, Dnajc11, Thap3, Phf13, Gm9768, Zbtb48, Nol9, Tas1r1, Plekhg5, Espn,
Acot7, Gm13096, ENSMUSG00000098385, Icmt, Rpl22, Chd5, ENSMUSG00000090057, A430005L14Rik, Dffb, Cep104, Lrrc47, Trp73, Megf6, Prdm16, Prdm16os, Ttc34, Hes5, Gm20421, Pank4, Pex10, Ski, Faap20, Gnb1, Nadk, Slc35e2,
Mmp23, Fndc10, Tmem240, 1500002C15Rik, Atad3a, Atad3aos, Mxra8, Mxra8os, Acap3, Pusl1, Sdf4, B3galt6, Gm16008, Agrn, Plekhn1, Cdk6, Fam133b, Gm43017, Pex1, Rbm48, Krit1, Ankib1, Akap9, Cyp51, Fzd1,
Cdk14, Gtpbp10, Sri, Adam22, Dbf4, Slc25a40, Abcb1b, Gm5106, Abcb4, Tmem243, Elapor2, Gm15734, Sema3e, Pclo, Cacna2d1, Gnai1, Magi2, 4921504A21Rik, Gm29254, Phtf2, Tmem60, Gsap, Fgl2, Armc10, Fbxl13

Transcription factor: Tbx3 (T-box 3)
